Organism: Mus musculus
Source: Mouse Genome Informatics, Mammalian Phenotype annotations of single-gene genotypes

Genes whose perturbation gives this phenotype (68):
- Adamts18 (ADAM metallopeptidase with thrombospondin type 1 motif 18): Adamts18<tm1(KOMP)Vlcg>/Adamts18<tm1(KOMP)Vlcg> PMID:31242448
- Adgra2 (adhesion G protein-coupled receptor A2): Adgra2<tm1.1Vlcg>/Adgra2<tm1.1Vlcg> PMID:21282641
- Atg101 (autophagy related 101): Atg101<em1Nmz>/Atg101<em1Nmz> PMID:33296658
- Atmin (ATM interactor): Atmin<gpg6>/Atmin<gpg6> PMID:25294941; Atmin<m1H>/Atmin<m1H> PMID:25294941; Atmin<gpg6>/Atmin<m1H> PMID:25294941
- Atp23 (ATP23 metallopeptidase and ATP synthase assembly factor homolog): Atp23<em1Cya>/Atp23<em1Cya> PMID:35682694
- Btbd18 (BTB domain containing 18): Btbd18<em1(IMPC)Ccpcz>/Btbd18<em1(IMPC)Ccpcz>
- Ccdc124 (coiled-coil domain containing 124): Ccdc124<tm1b(KOMP)Wtsi>/Ccdc124<tm1b(KOMP)Wtsi>
- Ccn2 (cellular communication network factor 2): Ccn2<tm1Kml>/Ccn2<tm1Kml> PMID:18213577
- Cdk13 (cyclin dependent kinase 13): Cdk13<tm1a(EUCOMM)Hmgu>/Cdk13<tm1a(EUCOMM)Hmgu> PMID:31440507
- Celsr1 (cadherin, EGF LAG seven-pass G-type receptor 1): Celsr1<Crsh>/Celsr1<Crsh> PMID:20223754
- Creb1 (cAMP responsive element binding protein 1): Creb1<tm3.1Gsc>/Creb1<tm3.1Gsc> PMID:21408140
- Crebbp (CREB binding protein): Crebbp<tm2Pkb>/Crebbp<tm2Pkb> PMID:16237459
- Cyld (CYLD lysine 63 deubiquitinase): Cyld<tm1.1Gmos>/Cyld<tm1.1Gmos> PMID:19412431
- Dagla (diacylglycerol lipase, alpha): Dagla<tm1a(EUCOMM)Wtsi>/Dagla<tm1a(EUCOMM)Wtsi>
- Dchs1 (dachsous cadherin related 1): Dchs1<tm1.2Irv>/Dchs1<tm1.2Irv> PMID:21303848
- Dhcr7 (7-dehydrocholesterol reductase): Dhcr7<tm1Gst>/Dhcr7<tm1Gst> PMID:15005800
- Dynll1 (dynein light chain LC8-type 1): Dynll1<Gt(EUCE0287d04)Hmgu>/Dynll1<Gt(EUCE0287d04)Hmgu> PMID:25294941
- Emb (embigin): Emb<tm1Heij>/Emb<tm1Heij> PMID:38318368
- Errfi1 (ERBB receptor feedback inhibitor 1): Errfi1<tm1.1Jwj>/Errfi1<tm1.1Jwj> PMID:19710174
- Fat4 (FAT atypical cadherin 4): Fat4<tm1.1Hmc>/Fat4<tm1.1Hmc> PMID:21303848
- Fbln1 (fibulin 1): Fbln1<Gt(XST011)Byg>/Fbln1<Gt(XST011)Byg> PMID:18538758
- Fendrr (Foxf1 adjacent non-coding developmental regulatory RNA): Fendrr<tm1Vlcg>/Fendrr<tm1Vlcg> PMID:25909911
- Fgf10 (fibroblast growth factor 10): Fgf10<tm1Ska>/Fgf10<Tg(Myl3-lacZ)24Buck> PMID:15800000
- Fgf18 (fibroblast growth factor 18): Fgf18<tm1Sjt>/Fgf18<tm1Sjt> PMID:15336546
- Fgf9 (fibroblast growth factor 9): Fgf9<tm1.2Fwan>/Fgf9<tm1.2Fwan> PMID:16496342; Fgf9<Eks>/Fgf9<Eks> PMID:12140681
- Fgfr2 (fibroblast growth factor receptor 2): Fgfr2<tm2.3Dsn>/Fgfr2<+> PMID:11274405; Fgfr2<m1Sgg>/Fgfr2<m1Sgg> PMID:20503384
- Foxf1 (forkhead box F1): Foxf1<em1Vvk>/Foxf1<+> PMID:31199666
- Fubp1 (far upstream element (FUSE) binding protein 1): Fubp1<tm1.1Dlev>/Fubp1<tm1.1Dlev> PMID:26774856
- Fxr1 (FMR1 autosomal homolog 1): Fxr1<tm1Dln>/Fxr1<tm1Dln> PMID:15128702
- Gli2 (GLI-Kruppel family member GLI2): Gli2<tm1Alj>/Gli2<tm1Alj> PMID:9731531; Gli2<tm2.1Alj>/Gli2<tm2.1Alj> PMID:11748151; Gli2<tm1Alj>/Gli2<tm2.1Alj> PMID:11748151
- Gli3 (GLI-Kruppel family member GLI3): Gli3<Xt-J>/Gli3<Xt-J> PMID:9268579
- gpg1: gpg1/gpg1 PMID:19235720
- gpg2: gpg2/gpg2 PMID:19235720
- gpg4: gpg4/gpg4 PMID:19235720
- Hectd3 (HECT domain E3 ubiquitin protein ligase 3): Hectd3<tm1(NCOM)Cmhd>/Hectd3<tm1(NCOM)Cmhd>
- Hes1 (hes family bHLH transcription factor 1): Hes1<tm1Fgu>/Hes1<tm1Fgu> PMID:10952889
- Hhip (Hedgehog-interacting protein): Hhip<tm1Amc>/Hhip<tm1Amc> PMID:12569124
- Hnrnpa3 (heterogeneous nuclear ribonucleoprotein A3): Hnrnpa3<em1Ionsz>/Hnrnpa3<em1Ionsz> PMID:32321712
- Hyal1 (hyaluronoglucosaminidase 1): Hyal1<tm1Stn>/Hyal1<tm1Stn> PMID:18344557
- Irx1 (Iroquois homeobox 1): Irx1<tm1(KOMP)Vlcg>/Irx1<tm1(KOMP)Vlcg> PMID:28746823
- Kdm1a (lysine (K)-specific demethylase 1A): Kdm1a<tm1(NCOM)Mfgc>/Kdm1a<+>
- Lama5 (laminin, alpha 5): Lama5<tm1Jhm>/Lama5<tm1Jhm> PMID:12051813
- Lamc1 (laminin, gamma 1): Lamc1<tm1Umr>/Lamc1<tm1Umr> PMID:12015298
- Lhcgr (luteinizing hormone/choriogonadotropin receptor): Lhcgr<tm1(KOMP)Vlcg>/Lhcgr<tm1(KOMP)Vlcg>
- Lrp4 (low density lipoprotein receptor-related protein 4): Lrp4<mitt>/Lrp4<mitt> PMID:17119023; Lrp4<mte>/Lrp4<mte> PMID:17119023
- m2H: m2H/m2H PMID:19614604
- Mgp (matrix Gla protein): Mgp<tm1Kry>/Mgp<tm1Kry> PMID:21765215
- Mmp14 (matrix metallopeptidase 14 (membrane-inserted)): Mmp14<tm1Ktry>/Mmp14<tm1Ktry> PMID:15572153
- Pbrm1 (polybromo 1): Pbrm1<tm1Rtj>/Pbrm1<tm1Rtj> PMID:15601824
- Pcsk5 (proprotein convertase subtilisin/kexin type 5): Pcsk5<vcc>/Pcsk5<vcc> PMID:18519639
- Pkd1 (polycystin 1, transient receptor potential channel interacting): Pkd1<tm1Jzh>/Pkd1<tm1Jzh> PMID:9326937
- Prdm16 (PR domain containing 16): Prdm16<csp1>/Prdm16<csp1> PMID:20007998
- Ptges3 (prostaglandin E synthase 3): Ptges3<Gt(RST271)Byg>/Ptges3<Gt(RST271)Byg> PMID:17000766; Ptges3<Gt(W069F07)Wrst>/Ptges3<Gt(W069F07)Wrst> PMID:17000766
- Pth1r (parathyroid hormone 1 receptor): Pth1r<tm1Hmk>/Pth1r<tm1Hmk> PMID:10696074
- Pthlh (parathyroid hormone-like peptide): Pthlh<tm1Hmk>/Pthlh<tm1Hmk> PMID:15162506
- Raf1 (Raf1 proto-oncogene, serine/threonine kinase): Raf1<tm1Zim>/Raf1<tm1Zim> PMID:9767153
- Scrib (scribbled planar cell polarity): Scrib<m51206BHubr>/Scrib<m51206BHubr> PMID:21559415
- Sec24b (SEC24 homolog B, COPII coat complex component): Sec24b<krb>/Sec24b<krb> PMID:21559415
- Speg (SPEG complex locus): Speg<tm1Mkap>/Speg<tm1Mkap> PMID:19118250
- Stk40 (serine/threonine kinase 40): Stk40<tm1Nju>/Stk40<tm1Nju> PMID:23293024
- Sufu (SUFU negative regulator of hedgehog signaling): Sufu<rgsc2062>/Sufu<rgsc2062> PMID:25760946
- Syne1 (spectrin repeat containing, nuclear envelope 1): Syne1<tm1.1Mcn>/Syne1<tm1.1Mcn> PMID:19008300
- Tcf21 (transcription factor 21): Tcf21<tm1Jrt>/Tcf21<tm1Jrt> PMID:10572052
- Thoc2 (THO complex 2): Thoc2<em1Gecz>/Y PMID:38331934
- Trps1 (transcriptional repressor GATA binding 1): Trps1<tm1Ymur>/Trps1<tm1Ymur> PMID:17997399
- Vangl2 (VANGL planar cell polarity 2): Vangl2<Lp>/Vangl2<Lp> PMID:20223754
- Wbp11 (WW domain binding protein 11): Wbp11<em1Gcha>/Wbp11<+> PMID:33276377
- Zmynd11 (zinc finger, MYND domain containing 11): Zmynd11<em1(IMPC)Wtsi>/Zmynd11<em1(IMPC)Wtsi>

Further genes annotated to more specific terms (60):
- Nkx2-1 (NK2 homeobox 1)
- Nubp1 (nucleotide binding protein 1)
- Atr (ataxia telangiectasia and Rad3 related)
- Cplane2 (ciliogenesis and planar polarity effector 2)
- Col2a1 (collagen, type II, alpha 1)
- b2b1249Clo
- Tlr2 (toll-like receptor 2)
- Bag6 (BCL2-associated athanogene 6)
- Mks1 (MKS transition zone complex subunit 1)
- b2b3077.2Clo
- Lox (lysyl oxidase)
- Cilk1 (ciliogenesis associated kinase 1)
- Hbegf (heparin-binding EGF-like growth factor)
- Kcnq1ot1 (KCNQ1 overlapping transcript 1)
- Dlg1 (discs large MAGUK scaffold protein 1)
- Zfpm2 (zinc finger protein, multitype 2)
- b2b2736Clo
- Fen1 (flap structure specific endonuclease 1)
- Mycn (Mycn proto-oncogene, bHLH transcription factor)
- Snx5 (sorting nexin 5)
- Bmal1 (basic helix-loop-helix ARNT like 1)
- Shh (sonic hedgehog signaling molecule)
- Cby1 (chibby family member 1, beta catenin antagonist)
- Por (cytochrome p450 oxidoreductase)
- b2b2736.2Clo
- Pbx1 (pre B cell leukemia homeobox 1)
- Acan (aggrecan)
- hpld
- Greb1l (growth regulation by estrogen in breast cancer-like)
- Cxcl16 (C-X-C motif chemokine ligand 16)
- b2b3077Clo
- Cplane1 (ciliogenesis and planar polarity effector 1)
- Adra2b (adrenergic receptor, alpha 2b)
- Wt1 (WT1 transcription factor)
- Ift88 (intraflagellar transport 88)
- Tbc1d32 (TBC1 domain family, member 32)
- Wnt7b (WNT family member 7B)
- Fuz (fuzzy planar cell polarity protein)
- Adam17 (a disintegrin and metallopeptidase domain 17)
- hle
- Tgfb3 (transforming growth factor, beta 3)
- Pdgfra (platelet derived growth factor receptor, alpha polypeptide)
- Hpcal4 (hippocalcin-like 4)
- Nfib (nuclear factor I/B)
- Rdh10 (retinol dehydrogenase 10 (all-trans))
- Rspo2 (R-spondin 2)
- Wnt5a (WNT family member 5A)
- Sox11 (SRY (sex determining region Y)-box 11)
- Pcnt (pericentrin (kendrin))
- Mirc1
- Mapk6 (mitogen-activated protein kinase 6)
- Wnt2 (WNT family member 2)
- Tmem132a (transmembrane protein 132A)
- Kif7 (kinesin family member 7)
- Prrx1 (paired related homeobox 1)
- Dedd (death effector domain-containing)
- Zfp521 (zinc finger protein 521)
- Esr1 (estrogen receptor 1 (alpha))
- Wdr35 (WD repeat domain 35)
- Myog (myogenin)

Phenotype: small lung
reduced size of the lung compared to controls
Identifier: MP:0003641
Synonyms: decreased lung size
Parent terms: is a abnormal lung size
Child terms with annotated genes: pulmonary hypoplasia (63); decreased lung weight (23)
